Gene list: address
Species: Homo sapiens
Database: Harmonizome dataset GeneRIF Biological Term Annotations
Set type: biological term
Association: gene-biological term associations from literature-supported statements describing functions of genes
Measurement: association by literature curation

Genes (34):
- MAPT (microtubule associated protein tau)
- SDC4 (syndecan 4)
- TRAF1 (TNF receptor associated factor 1)
- C1QTNF1 (C1q and TNF related 1)
- LIMS1 (LIM zinc finger domain containing 1)
- EGFR (epidermal growth factor receptor)
- TMPRSS2 (transmembrane serine protease 2)
- VEGFA (vascular endothelial growth factor A)
- TP53 (tumor protein p53)
- PRND (prion like protein doppel)
- TFPI (tissue factor pathway inhibitor)
- IL4 (interleukin 4)
- MYCN (MYCN proto-oncogene, bHLH transcription factor)
- MYBPC3 (myosin binding protein C3)
- RELA (RELA proto-oncogene, NF-kB subunit)
- DNMT3L (DNA methyltransferase 3 like)
- LCP2 (lymphocyte cytosolic protein 2)
- ENG (endoglin)
- SHC1 (SHC adaptor protein 1)
- APOE (apolipoprotein E)
- PRNP (prion protein (Kanno blood group))
- DNMT3B (DNA methyltransferase 3 beta)
- SDCBP (syndecan binding protein)
- CD93 (CD93 molecule)
- PTGER3 (prostaglandin E receptor 3)
- PXN (paxillin)
- TGM2 (transglutaminase 2)
- CRP (C-reactive protein)
- EZH2 (enhancer of zeste 2 polycomb repressive complex 2 subunit)
- MPL (MPL proto-oncogene, thrombopoietin receptor)
- CYP2E1 (cytochrome P450 family 2 subfamily E member 1)
- KRAS (KRas proto-oncogene, GTPase)
- CFTR (CF transmembrane conductance regulator)
- SLC30A10 (solute carrier family 30 member 10)
